Disease: gastroschisis
Species: Rattus norvegicus
Database: Rat Genome Database disease ontology annotations
Description: A congenital defect with major fissure in the ABDOMINAL WALL lateral to, but not at, the UMBILICUS. This results in the extrusion of VISCERA. Unlike OMPHALOCELE, herniated structures in gastroschisis are not covered by a sac or PERITONEUM.
Identifier: DOID:11044
Synonyms: congenital fissure of the abdominal cavity; gastroschises
Parent terms: is a physical disorder; is a Abdominal Hernia; is a Musculoskeletal Abnormalities
Evidence codes: IEP expression pattern; ISO sequence orthology; ISS sequence or structural similarity

Genes annotated directly (11):
- Add1 (adducin 1): ISO PMID:17051589
- Dmd (dystrophin): ISO from ClinVar PMID:21681106
- Ep300 (EP300 lysine acetyltransferase): ISO from ClinVar PMID:25741868
- Igf1r (insulin-like growth factor 1 receptor): IEP PMID:23381816
- Kat6b (lysine acetyltransferase 6B): ISO from ClinVar PMID:25741868
- Kif1a (kinesin family member 1A): ISO from ClinVar PMID:25741868
- Kit (KIT proto-oncogene receptor tyrosine kinase): severity, IEP PMID:15486901
- Lrp1 (LDL receptor related protein 1): ISS from MouseDO
- Nos2 (nitric oxide synthase 2): IEP PMID:21960425
- Ogt (O-linked N-acetylglucosamine (GlcNAc) transferase): ISO from ClinVar PMID:25741868
- Trip12 (thyroid hormone receptor interactor 12): ISO from ClinVar PMID:25741868
